Organism: Homo sapiens
Source: Probes & Drugs

Targets (4):
- PDK3 (pyruvate dehydrogenase kinase 3): inhibitor; drug target
- PDK4 (pyruvate dehydrogenase kinase 4): inhibitor; drug target
- PDK1 (pyruvate dehydrogenase kinase 1): inhibitor; drug target
- PDK2 (pyruvate dehydrogenase kinase 2): inhibitor; drug target

Compound: SODIUM DICHLOROACETATE
